# hsa-miR-483-5p

Organism: Homo sapiens
Source: Enrichr library TargetScan microRNA 2017
Set type: predicted targets of a microRNA
Resource: http://www.targetscan.org/

Genes (1085):
UPK1B LINC02902 C11orf58 NPTX2 OPA3 SNX29 C1QL1 GABRA3 KSR2 PTGDR2 CDR2L TRIM66 SLC4A4 KIF1B CBX2 BLOC1S6 METAP2 SEC14L2 MEGF9 SHPK ZNF580 IDO1 ADGRG1 TRIM67 MBD1
COLQ IRF8 CHRNA5 N4BP2 HNF4A LRPAP1 PRELP FIS1 SGTA CORO2B METTL2A MRPL57 CCDC6 PRDM16 GJD3 TFCP2L1 SCN2B SCARA5 DHRS13 ZNF714 KIFC2 KLHL5 PDE7B PARL ATG9A
TMEM69 ABHD2 STC2 CACNG2 FBXO28 TIMP2 MAPKAPK2 DENND5B WDR33 ZNF669 PTAFR UBE2G1 DAPK1 RNF115 PJA2 TONSL KANK4 PSMB2 TMPO TNFSF12-TNFSF13 SLC8A2 KY MSC OBSL1 MEA1
SNX9 NFATC2IP CXXC5 ARR3 ZNFX1 GPKOW USP54 TPMT TBC1D15 MZB1 TMEM130 ZFP41 BMERB1 GTF2H5 SPPL3 SH2D5 ANKRD13C TMEM98 FAM163B PLEKHG4B DDX19A JRK AAK1 SSR3 MCUR1
ATP5MF-PTCD1 WWC3 CEP104 MECP2 BRIP1 LRRC56 SIGLEC10 GPR155 PAX1 HBEGF INPP4A GPR3 TIPE1 TMEM120B SMG6 TRIM33 ARK2C PLXNA3 BRD4 KBTBD6 KCNJ5 CDKN1A KRT75 LGI3 STAC2
PPARA SLC39A14 RNF157 MAVS OSM OPHN1 AKAP13 TEF DPY19L4 PTPN14 INTS7 CLIP4 RPTOR GNL3L NFIX ZNF69 MRTO4 CRPPA LAIR2 PTGIS ALKBH4 ANKS1A ZBTB6 TSTD2 KAZN
ELAPOR1 PRMT8 FAM161A DTX2 LDOC1 TPRG1L SOCS6 KIAA1191 PRR11 BARHL1 CELF5 ZNF197 TGOLN2 PCDHB9 LUC7L SEC61A1 RHOA PIGO SLC16A12 IQSEC3 GNE PTRHD1 PNPT1 ACO2 MDGA1
PEX19 CORO2A CDIP1 AKR1D1 DNM1L PRP4K DPYSL2 HINT3 FFAR4 NKX2-2 FLT1 INPP5E TLR7 SSR1 CPNE5 GLIS2 ARIH2OS ACACB UVRAG RAB3B SEPTIN11 IL12B ANKRD12 SERPINE1 PIP5K1A
CIAO1 GRK3 ZNF429 GABRB2 SLC25A39 MTG2 VWA5B1 C1orf198 SHROOM2 GET4 SEPTIN8 OASL PRKN B3GALT6 CASP6 ELMOD1 MMACHC YEATS2 TMEM143 TRIM65 UGGT1 SPRYD4 TSR1 ZNF461 PAFAH1B1
NAPEPLD TOR1AIP1 UQCC3 LEP MAGT1 NFASC CLIP2 BCAP29 FKTN CLCN3 RBBP8NL KLHL6 USP4 SELENOO MARK3 ABL2 S1PR2 IL1R1 MAPK1 ERVFRD-1 CDC14A SGK3 ZNF264 AANAT CDH5
HSPA12B SLC2A6 FOXN4 SLC12A5 MUS81 WSB1 CHRNA4 ZNF527 CENPBD1P FLG2 CRTAM BCAS1 XPNPEP3 IVL MUC20 B3GNT6 CACNB2 NUBPL SERPINB7 SCN4A HM13 SRSF4 WIPF2 BARX1 FAIM2
EVC PPP1R3B LPP ASPN GRB2 PLIN3 BBS5 CD82 IL10 NUP62 RPS6KA3 CDC34 RSAD2 MRPL30 CACNG8 ZMYM6 LRRC58 NTSR1 MYO3B ST6GALNAC6 DPYSL5 LINGO3 C5AR1 GPRIN1 E2F2
CBS MTHFR NOD2 POGLUT3 KLF9 SCN4B IFT22 TMBIM4 PPP1R13B CHST15 RNF121 PITPNM2 NAPB SCRT1 LEMD2 PNKD ILF3 PTPRS COX19 ORC2 PGR SMDT1 KLHL3 IER2 EXO5
BMPR1B GUCY2C XPC SLAMF6 DNAL1 DNAAF10 ADAMTS2 DHTKD1 RNF14 SMO SPON2 APOBEC3F HIPK4 POLH ADCY1 MARCKSL1 WNT3A TRIM7 ERVV-1 HIP1 SLC28A2 CFAP300 XPR1 PCYT1B PHF20L1
ELK1 CCDC9 BSG CLHC1 DLX2 FOXJ2 SLC12A8 TRIM73 SHOX TMEM229A FOXRED2 PLEC RNF149 IPPK CACNA1I DNAJC14 ABCB5 FARP2 MOB3A TNRC6B INA CTDSP2 FTO SFXN4 RASL10B
NUDT8 KCNA7 EFNA2 ACOX1 LRRC27 SLC60A1 GPC6 DSG2 RPS6KA6 FAM177A1 DLX1 NRXN1 PCBP3 SLC38A1 PAN2 SLC29A4 GCAT KIAA0513 TOR4A LIN28A MIEF1 ZBP1 ERCC4 EIF4EBP2 REL
HRCT1 CASP8 KIF4A COQ8B OTULIN FAM169BP SPTLC2 MYOM2 ADAMTS17 PLEKHG2 SHISA9 B3GALT5 NRBP2 KBTBD12 HDAC4 PANK1 GFRA4 CTDSPL2 SEMA3E SNPH GTPBP6 IQSEC2 HDLBP CHID1 ZYG11A
CASTOR3P LRRN4CL XTBD1 CEACAM5 INKA2 HIC2 GUCA1B FOXK2 REM2 HDAC2 SULF1 ZNF816-ZNF321P PALM2AKAP2 DENND6A SCAF11 LMOD3 ZNF440 RASA3 P2RX5 TMEM163 TMEM106A NACC2 SMG1 MCM4 METTL16
CACYBP RHBDD1 PDGFD SMARCD1 APOL1 LINC01465 PROSER3 PLXND1 SOX13 ZNF526 NXF1 SRSF8 NAPA GPT2 PIK3R2 ZNF417 SRGAP2 TBC1D24 XPO4 SLC35B4 ICA1L CAMTA2 LTO1 UGDH MAFK
CPT1A AK3 ADAT1 ARHGAP26 TECPR1 SLC7A3 SOX4 UBA1 GDF5 ESRRG CACNB1 MBTPS1 MS4A2 JADE1 IL13 KLHDC3 AMFR JPH3 TCAF1 SMCR8 FADS6 UNC13A SORCS2 TEDDM1 MED6
IER5L F2R LAD1 SNAPC1 OSBPL7 PTK6 SPSB1 TRMT9B FKRP TRIM74 PURB LSG1 MICAL3 MPZ OSBPL10 ARFGAP2 METTL21A BACE2 FBXL18 ZNF212 CNOT6 DFFA BTBD9 INPP5B C11orf24
POU6F1 TFAP2B BMP3 C2orf68 EBF3 DIO2 TEAD1 SC5D ANKRD6 IGDCC3 PLCXD1 TRPM7 PAFAH2 DPP9 SSC4D GPR173 ZBTB8B C8orf44-SGK3 ZNF587 HR CD320 LYRM7 REXO1 SSH1 MLLT1
ARGFX HGSNAT SLC35D4 RGMA SGO1 SNRNP48 GMEB2 SORT1 RIPPLY1 SMIM12 UTP25 C17orf107 IGSF9B PIP5K1C ZNF114 ZNF250 DIDO1 QRSL1 ZNF701 STAT5B SELENOI SLC45A4 PNPLA5 RIMS4 VHL
RBMXL1 SMYD4 ZSWIM1 HSCB DMBX1 KCTD20 MLXIP TRIM58 NAV1 KIFC3 MKNK1 PNOC NCBP3 UBN2 KLK9 ASRGL1 TNFSF4 EMC10 IDS ACSL6 CYP2B6 LRP2BP BARX2 PAQR7 UCK2
DLG5 TEX261 DOK6 LARS1 MAP7D3 KIF14 KATNAL1 RAX2 VAPB ZNF655 KHNYN TMUB1 BCL7B KLF2 TSPAN14 ENTREP1 GDPD1 CFLAR AICDA SRSF10 KLHL28 BSN ALDH3B1 CDIPT DBN1
THAP10 APOF SNAP29 CAPZB WDR45B UGT3A1 TMC5 RBBP4 PARVA COL4A4 C17orf75 LILRA6 ZNF106 SIRPA CYP7A1 PHF20 MAPK3 IPO9 GLB1L PAQR4 COL6A1 XIAP HSH2D BMPR2 EPHA4
CYB561 PDLIM2 CREBRF LINC00598 SPHK2 IL21R DSG3 CDC42BPA DNAJC21 MLLT6 STX16 SAMD5 GFAP CRHR2 TACC3 AQP2 NFAM1 CISH RNF41 UBXN7 NUCLEOLIN ARHGAP35 CELSR2 CYB5R3 IQCE
TNFSF13 TMEM217 APBB3 JAK3 KRT72 IL18BP SYNPO2L TNN BIVM PPARD AP3D1 SLC1A2 TRARG1 POLR3A PRKCA NAAA FXN CCDC106 IRF4 NUP43 HYPK SUGP2 NCBP2 ATCAY MTRFR
LDLRAD2 SLC26A4 FAM131B NAIF1 RAD23B TMEM203 STAT3 SAMD7 CC2D1B AFG2A QRFPR MAP6D1 JMJD6 ORAI2 GRM4 RNF170 ADM2 SATB2 KIAA1549 ZBTB8A DDX51 GGT6 IFT140 ZNF594 ZBED8
MKNK2 FN3KRP FBXO27 PBXIP1 ING5 PNMA3 KCNK6 REPS1 PDGFRA RAB3IL1 ERAP2 TSPAN17 ADGRA1 ARHGAP32 NAV2 C16orf82 CMTR1 GOLGA7B CCDC142 MIGA1 UTP23 RFC3 METTL2B PLEKHA2 GATD1
PLA2G5 ECT2L MSRB3 RAB8A TRDN OLA1 CA5B CT62 TIGAR GAS7 KCNK3 SACK1A IRF1 MAGEB10 LRATD2 ACBD6 KDSR WNK2 VWA1 SHROOM1 TLNRD1 RGS11 MRPS10 PTPN1 PTCH2
TBCD TRIOBP MYO9B SOX11 GJC1 SBNO1 CDK5R2 ARHGAP19 CEP126 TRIM29 DHX33 NICN1 RRS1 STRADA KCNE5 ICAM4 HLA-E SETD3 LMO1 DLL4 SPTY2D1 TOMM70 MAP4K4 USB1 COPA
ANKH DNHD1 MAML1 NDEL1 PIK3C2A NLN NEURL1 RANBP3 PTCD1 HUNK RUSC2 SLC26A2 RBM19 MACC1 SORBS1 ZNF662 ALDH5A1 HEATR5A CUTA TMEM184A EDA LILRB3 STK40 ZNF234 ICMT
ZBED1 OTP MARVELD3 UBE3B CCL25 ANKRD16 DUXA RPL36A BTN3A2 ZC3H12A CDK20 IFIT3 POU4F2 RPL31 ENTPD4 MTCH1 TTPAL ABHD18 LIMS1 KREMEN1 ZNF70 TASL CYB561D1 IFNAR1 CCR5
DSTYK GCM1 TMEM45B DHX8 HAND2 PGAM1 NFYB TMEM267 PCGF3 FOXO3 DSEL TMEM181 ZCCHC24 GPX3 RPRD1A PDE6G DIP2A ZKSCAN1 DLGAP1 PHOX2A CCDC93 IRAK4 TMC7 NOS1AP CYP20A1
VPS13D HOXB2 LRP3 ABCF2 PCLAF RBBP5 BLOC1S5 TTYH3 ARFIP2 CAMK1D NDUFA11 FAM153B CMKLR2 CAV2 CDC40 CSTB TBC1D20 RECQL5 C2CD4C ZXDC TREML2 DGCR8 TIA1 SWSAP1 NDRG2
RAB11FIP1 HIPK2 C21orf58 FXYD7 CLYBL ZNF793 ALOX12B MRPS16 MAP2K3 ANKRD18A MARK2 GALM ACHE TMCC2 RAVER1 IGF2 SDK1 TYW5 IFFO2 ZC3H4 TGIF2LY KIAA0930 FHDC1 TPM3 EFHD1
MAN1B1 LRRC61 ACAD9 RTL10 SEMA6C NANOS1 KCNQ1 NCLN JPH2 IRGQ YARS2 STK35 TSPYL5 PPIH RASA4 UNKL NOTUM AHR GFPT1 CDCA8 SLC7A1 TMOD2 HES2 H2AZ2 CCDC137
ALCAM OSCAR GBP4 ADGRA2 EMP2 FFAR2 MBOAT2 CLSPN CDH23 TYRO3 P4HB GSK3A DUSP5 ARHGDIA TRIM56 RAB36 CX3CL1 SLC24A4 ILDR1 ZNHIT6 LDLR DESI1 IBA57 RLIM MIMS2
FBXL22 CRTAP RINL MCTS1 MBD2 SLC35F6 GTPBP10 DNAAF9 ZNRF1 STXBP1 RPS6KA2 PHGDH BORCS7 AGMAT CYP2F1 FOXC1 DNAJC27 SLC67A2 FN3K KHSRP GATAD1 TTC9 GSTM5 A2ML1 RSU1
NOM1 MAPT SYT7 SLC31A1 CDS1 PRXL2A RAP1GAP2 TAF8 LIM2 RHOBTB3 PRAP1 L1TD1 PUSL1 PRRX2 FGF2 INAVA PRELID2 ABCC4 STK4 PTMA WSCD1 HELZ2 PRR14L MPPED2 ZNF276
ASB8 STX6 PRRG4 ANO7 GFRA1 REPIN1 GOLGA3 VAT1 EMC8 RNASEH2C SHISA7 ZNF556 MOB3B GRK2 WIZ ADRA2C FUT6 VDR PLEKHB2 CSK PLPBP MTRNR2L4 FHIP2B KANK2 RBM14
CSNK1G1 MAGOHB CWF19L1 POP4 PIWIL2 USP49 RBSN HSPBP1 SYT6 FUNDC2 RCC1L ZYG11B SACK1H DOCK8-AS1 SH3PXD2A ZNF620 CD96 ZNF667 SNX22 BCDIN3D CCDC167 ALDH7A1 EXOC3-AS1 FBLIM1 POFUT2
PARP8 EFTUD2 FAHD1 TIMM29 DCAKD GOSR1 CHST3 PLAGL2 RUSC1 RNF216
